# Measles

Organism: Homo sapiens
Source: miEAA, miRPathDB KEGG mature

microRNAs (80):
hsa-let-7a-5p, hsa-miR-105-5p, hsa-miR-106a-5p, hsa-miR-106b-5p, hsa-miR-10b-5p, hsa-miR-125a-5p, hsa-miR-125b-5p, hsa-miR-126-3p, hsa-miR-1263, hsa-miR-1306-3p, hsa-miR-138-5p, hsa-miR-143-3p, hsa-miR-144-5p, hsa-miR-146a-5p, hsa-miR-146b-5p, hsa-miR-151a-5p, hsa-miR-155-3p, hsa-miR-155-5p, hsa-miR-15a-5p, hsa-miR-15b-5p, hsa-miR-16-5p, hsa-miR-17-5p, hsa-miR-18a-5p, hsa-miR-193a-5p, hsa-miR-195-5p,
hsa-miR-196b-5p, hsa-miR-198, hsa-miR-19a-3p, hsa-miR-200a-3p, hsa-miR-200c-3p, hsa-miR-203a-3p, hsa-miR-203a-5p, hsa-miR-206, hsa-miR-20b-5p, hsa-miR-21-5p, hsa-miR-22-3p, hsa-miR-221-3p, hsa-miR-223-3p, hsa-miR-2392, hsa-miR-23b-3p, hsa-miR-2467-5p, hsa-miR-26a-5p, hsa-miR-2861, hsa-miR-29a-3p, hsa-miR-29b-1-5p, hsa-miR-29b-3p, hsa-miR-3162-3p, hsa-miR-340-5p, hsa-miR-34a-5p, hsa-miR-34b-3p,
hsa-miR-34b-5p, hsa-miR-34c-5p, hsa-miR-3605-5p, hsa-miR-3658, hsa-miR-365a-3p, hsa-miR-381-5p, hsa-miR-424-5p, hsa-miR-448, hsa-miR-449a, hsa-miR-451a, hsa-miR-4524a-5p, hsa-miR-4524b-5p, hsa-miR-4682, hsa-miR-4795-5p, hsa-miR-497-5p, hsa-miR-5003-5p, hsa-miR-5009-3p, hsa-miR-503-3p, hsa-miR-503-5p, hsa-miR-504-5p, hsa-miR-5581-3p, hsa-miR-625-3p, hsa-miR-646, hsa-miR-664b-5p, hsa-miR-6838-5p,
hsa-miR-7-5p, hsa-miR-708-5p, hsa-miR-7706, hsa-miR-892b, hsa-miR-98-5p
